microRNA set: UUGGUUC
Species: Homo sapiens
Database: miEAA, miRBase Seed family mature

microRNAs (1):
- hsa-miR-659-3p
